PMC10818625__F1
Homo sapiens, Harmonizome dataset PFOCR Pathway Figure Associations 2024

Mechanism by which pathogenic infection causes cell necroptosis (Pathway Figure Optical Character Recognition, )

Study: PMC10818625
Link: https://pfocr.wikipathways.org/figures/PMC10818625__F1.html
Set type: pathway
Association: protein-pathway associations extracted from figures in published literature
Measurement: association by literature curation

Genes (16):
- FADD (Fas associated via death domain)
- FAS (Fas cell surface death receptor)
- IRF1 (interferon regulatory factor 1)
- JAK1 (Janus kinase 1)
- JAK2 (Janus kinase 2)
- MLKL (mixed lineage kinase domain like pseudokinase)
- RIPK1 (receptor interacting serine/threonine kinase 1)
- RIPK3 (receptor interacting serine/threonine kinase 3)
- STAT1 (signal transducer and activator of transcription 1)
- TAB2 (TGF-beta activated kinase 1 (MAP3K7) binding protein 2)
- TAB3 (TGF-beta activated kinase 1 (MAP3K7) binding protein 3)
- TLR3 (toll like receptor 3)
- TLR4 (toll like receptor 4)
- TRADD (TNFRSF1A associated via death domain)
- TRAF2 (TNF receptor associated factor 2)
- ZBP1 (Z-DNA binding protein 1)
